Set: hsa-miR-3117-3p
Species: Homo sapiens
Database: Harmonizome dataset TargetScan Predicted Conserved microRNA Targets
Link: http://www.targetscan.org/cgi-bin/targetscan/vert_70/targetscan.cgi?mirg=hsa-miR-3117-3p
Set type: microRNA
Association: target gene-microRNA associations predicted using conserved miRNA seed sequences
Measurement: association by computational motif search

Genes (108):
LHX2 PSAT1 DIP2B KHDRBS1 AFTPH ZHX2 HCLS1 DDHD2 FOXN2 FOXK2 VCAN EIF3CL FAM76B EIF3C LRTOMT C16orf46 NXPH2 TMPRSS11D YTHDF2 CSRNP3 SAXO6 PRKAB2 ATP9A SLC22A8 TGFBR1
TFDP2 SCN7A RCVRN DENND4B FAM222B NRF1 STK40 GPR107 BDP1 ASB8 LRFN3 RASGRF1 TEX9 UBE2W RAB6A ARNT PABPC1 FAM120A BACH2 ZBTB8A CHD7 MBD2 RAP1GDS1 NID1 C17orf75
RBMS2 MAP3K20 CALCOCO2 MTRNR2L1 SRF SSH1 GLTP ZNF664 GRB2 INO80D CNBP PCYOX1 WDR48 TMCC3 KCTD12 TET3 ATP2B2 LRP4 CPA4 SLC25A25 PEA15 ARHGAP42 PLAGL2 ELAVL3 ACVR1C
TCF4 CAPRIN1 FRS2 TP53INP2 PIK3C2B KRAS GATC ARHGEF39 VGLL4 PIK3R1 SP7 CRTC3 IRS2 PCDH19 HNRNPA3 ABL2 ZBTB41 ZBTB43 ZFAND5 ATP2A2 NAA50 PTPN3 PRELP ASH1L MTX3
PGR VAMP4 SLC5A3 ZNF740 ZIC4 CCNT2 BNC2 NPAS3
